# hsa-miR-99a-5p

Organism: Homo sapiens
Source: ENCORI (starBase), predicted sites supported by Argonaute CLIP-seq

Targets (205):
PKNOX1, VLDLR, RAB15, ZNF483, GPR180, GMPS, ZNF845, TRIM71, ZFX, KMT2D, CALM2, NPR3, ZBTB7A, FOXO3, LRPAP1, TULP4, MEAK7, ZBTB4, PTPN11, CD274, SGPL1, RAC1, SMARCA4, PLCL2, CD93,
PFKFB3, NFYA, RUNX3, FOXJ3, AL358472.7, GOLM2, PDZD8, ANKRD52, SYNCRIP, ACADVL, CIZ1, PPP4R3B, SZRD1, MAPRE2, HYCC2, IMPDH1, TBCB, GRHL1, IGF2, WDR37, ZFYVE9, KIF3C, FOSL2, ABHD4, NTRK3,
STAT5B, TMEM87B, FZD8, NPC1, DLG5, SLC35F2, INSM1, IREB2, MBD3, CXCL16, RASA3, CELSR1, KDM6B, PTGR3, JPH3, RAB6B, ICMT, KLF3, AUTS2, RAB3B, NT5DC3, CCDC124, FANCI, E2F7, CHERP,
MBNL1, AC132217.2, TRIB2, RCBTB1, TAOK1, PRKAB2, PPP3CA, TRAK1, AGO2, JAGN1, WDFY3, MYADM, IGF1R, AL139300.1, CDC50A, RAPH1, SLC35F1, TSPYL4, TSPYL2, ATXN2, TACC1, SKI, SMARCA5, FLNB, RMND5A,
TSPAN14, TRIB1, PLEKHB2, EDC3, ZNF618, PLBD2, DVL3, ZDHHC18, EPDR1, TIMM10B, NMT1, BSG, HS1BP3, MTMR3, EPN2, CAPNS1, AIRIM, ZNF197, FOXP1, HS3ST3B1, LRRC8B, DNAJB6, ATP6AP1, PPM1H, ABHD2,
GPRC5B, HIP1, FANCC, HIPK2, SLC39A1, FKBP5, KBTBD8, NOL4L, CPEB2, API5, ATP11A, MYCBP, SLC44A1, PDXK, RIMS4, KIF1B, PDE2A, ADAM19, SPEN, LRRN1, MYCBP2, BAZ2A, PCSK9, U2SURP, PPIA,
NKTR, BEND7, NPDC1, TTYH3, SETD1B, DNAJB4, ERGIC1, RBFOX1, DNASE2, SLC25A38, SMARCD1, SULT4A1, ATP2B4, LARP4B, FOXA1, NIPAL2, PLEKHH1, KLC1, MAP9, DYRK1A, FZD5, CDK6, CCDC117, LAMA5, SPOCK2,
LIF, RRAGD, EPB41L1, FGFR3, RNF144B, HOXA1, KIAA1191, MINDY2, IFIT2, PRDM1, JRK, GNL3L, ENTPD6, DCAF5, ZNF106, FUT1, PHC3, MTOR, FAIM2, RAP1B, COPS7B, ILRUN, EEF2K, RAP2A, HENMT1,
CLDN11, NR6A1, ZNF786, SNX9, PODXL
